RAB3A (Homo sapiens): relations recorded in curated interaction databases

RAB3A interacts with A2M (BioGRID) [PMID 21163940]; ADRB2 (BioGRID) [PMID 24561123]; AGR2 (BioGRID) [PMID 30575818]; ANG (IntAct) [PMID 28777577]; AP1M2 (BioGRID) [PMID 21163940]; APP (BioGRID) [PMID 21163940]; ARFGEF1 (HPRD) [PMID 7532276]; ARMC1 (IntAct/BioGRID) [PMID 26186194, 28514442, 33961781]; BAG6 (BioGRID) [PMID 30804014]; BSN (BioGRID) [PMID 14734538]; C3orf52 (BioGRID) [PMID 33961781]; CASK (HPRD) [PMID 11377421]; CD177 (IntAct) [PMID 21193407]; CDC34 (BioGRID) [PMID 29564676]; CHM (IntAct/BioGRID/HPRD) [PMID 8294464, 12535645, 26186194, 28514442, 33961781]; CHML (IntAct/BioGRID/HPRD) [PMID 8294464, 12535645, 26186194, 28514442, 33961781]; CHRM4 (IntAct/BioGRID) [PMID 28298427]; DDOST (BioGRID) [PMID 35271311]; DGUOK (IntAct/BioGRID) [PMID 26186194, 28514442, 33961781]; DNAAF2 (IntAct/BioGRID) [PMID 26186194, 28514442, 33961781]; ECSIT (BioGRID) [PMID 21163940]; EGFR (IntAct/BioGRID) [PMID 20029029, 31980649]; EPHA8 (BioGRID) [PMID 33961781]; FFAR1 (BioGRID) [PMID 33961781]; GDI1 (IntAct/BioGRID) [PMID 28514442, 33961781, 35271311].
RAB3A interacts with GDI2 (IntAct/BioGRID) [PMID 28514442, 33961781, 35271311]; GET4 (BioGRID) [PMID 35271311]; GPM6A (BioGRID) [PMID 33961781]; GRSF1 (BioGRID) [PMID 32645484]; HAX1 (IntAct/BioGRID) [PMID 28514442]; HEXIM1 (BioGRID) [PMID 29845934]; IBA57 (BioGRID) [PMID 26186194]; KRTAP10-8 (IntAct/BioGRID) [PMID 32296183]; MAPT (IntAct/BioGRID) [PMID 35063084, 36634849]; MAST1 (IntAct/BioGRID) [PMID 21163940]; MAX (BIND) [PMID 12808131]; MLNR (BioGRID) [PMID 33961781]; MOCOS (IntAct/BioGRID) [PMID 26186194, 28514442]; MYC (BIND) [PMID 12808131]; MYO5A (BioGRID) [PMID 21349835]; NUFIP1 (IntAct/BioGRID) [PMID 26186194, 28514442, 33961781]; OCRL (IntAct) [PMID 21378754]; OST4 (BioGRID) [PMID 35271311]; PSEN1 (IntAct/BioGRID) [PMID 21163940]; RAB33B (IntAct/BioGRID) [PMID 26186194, 28514442, 33961781]; RAB3B (IntAct/BioGRID) [PMID 26186194, 28514442, 33961781]; RAB3C (BioGRID) [PMID 33961781]; RAB3D (BioGRID) [PMID 35271311]; RAB3IL1 (IntAct/BioGRID) [PMID 32296183]; RAB3IP (IntAct/BioGRID) [PMID 25416956, 32296183].
RAB3A interacts with RABAC1 (BioGRID/HPRD) [PMID 9341137]; RABGGTA (BioGRID) [PMID 26186194, 33961781]; RABGGTB (BioGRID/HPRD) [PMID 8706741]; RABIF (IntAct/BioGRID/HPRD) [PMID 9013620, 25416956, 32296183, 33961781]; RANGRF (IntAct/BioGRID) [PMID 26186194, 28514442, 33961781]; RBM5 (HPRD) [PMID 11516400]; RIMS1 (BioGRID/HPRD) [PMID 11343654, 12578829]; RIMS2 (HPRD) [PMID 12578829]; RNF32 (BioGRID) [PMID 21163940]; RPH3A (IntAct/BioGRID/HPRD) [PMID 8636125, 10025402, 12937130, 25416956]; RPH3AL (HPRD) [PMID 12578829]; RPN1 (BioGRID) [PMID 35271311]; RPN2 (BioGRID) [PMID 35271311]; RTN4 (BioGRID) [PMID 35271311]; SGSM2 (BioGRID) [PMID 21808068]; SLC15A1 (IntAct/BioGRID) [PMID 28514442]; SLC18A2 (BioGRID) [PMID 33961781]; SNAP25 (IntAct) [PMID 30610939]; SNCA (BioGRID) [PMID 15207266, 15854772, 31686426]; SYTL4 (IntAct/BioGRID/HPRD) [PMID 11773082, 11865063, 12590134, 26186194, 28514442, 33961781]; SYTL5 (BioGRID/HPRD) [PMID 12051743]; TAF1 (BIND) [PMID 12808131]; TGOLN2 (IntAct/BioGRID) [PMID 26186194, 28514442, 33961781]; TIMP2 (IntAct) [PMID 17353931]; TMED10 (BioGRID) [PMID 35271311].
RAB3A interacts with TNK2 (HPRD) [PMID 11809763]; VRTN (IntAct/BioGRID) [PMID 32296183]; VWA5B2 (IntAct/BioGRID) [PMID 26186194, 28514442, 33961781]; WDR45B (BioGRID) [PMID 26186194].
RAB3A is in a complex with CHM (CORUM) [PMID 18532927]; RABGGTA (CORUM) [PMID 18532927].